# common bile duct neoplasm

Organism: Homo sapiens
Source: Alliance of Genome Resources disease annotations
Evidence codes: IEP expression pattern

Tumor or cancer of the COMMON BILE DUCT including the AMPULLA OF VATER and the SPHINCTER OF ODDI.

Associated genes (8):
- APOB (apolipoprotein B): marker, IEP PMID:18076041
- FSCN1 (fascin actin-bundling protein 1): marker, IEP PMID:15136764
- MSLN (mesothelin): marker, IEP PMID:16416732
- MTAP (methylthioadenosine phosphorylase): marker, IEP PMID:15662124
- MUC1 (mucin 1, cell surface associated): marker, IEP PMID:8766528
- MUC4 (mucin 4, cell surface associated): marker, IEP PMID:8143972
- MUC5AC (mucin 5AC, oligomeric mucus/gel-forming): marker, IEP PMID:8143972
- TYMP (thymidine phosphorylase): marker, IEP PMID:10760693

Identifier: DOID:4608
Synonyms: common bile duct neoplasms; neoplasm of common bile duct
Parent terms: is a biliary tract benign neoplasm; is a common bile duct disease; is a Bile Duct Neoplasms
